chloride transmembrane transport
Drosophila melanogaster, Gene Ontology annotations

The process in which chloride is transported across a membrane.

Identifier: GO:1902476
Parent terms: is a chloride transport; is a monoatomic anion transmembrane transport
Aspect: biological process
Evidence codes: IBA biological aspect of ancestor; IDA direct assay; IEA electronic annotation; IMP mutant phenotype; ISM sequence model; ISS sequence or structural similarity; TAS traceable author statement

Genes annotated directly (10):
- alka (alkaliphile): involved in, IDA (part of detection of chemical stimulus involved in sensory perception of taste) PMID:36941450; IDA PMID:42020386; IBA; IEA
- CG14969 (uncharacterized protein): involved in, TAS PMID:39143098
- CG3638 (uncharacterized protein): involved in, IEA; ISM PMID:38869942
- ClC-a (Chloride channel-a): involved in, IMP PMID:25228763
- ClC-b (Chloride channel-b): involved in, IMP PMID:26098226; TAS PMID:39143098; ISS; IBA
- ClC-c (Chloride channel-c): involved in, IMP PMID:26098226; ISS; IBA; IEA
- Ndae1 (Na[+]-driven anion exchanger 1): involved in, IDA PMID:10827195
- pHCl-1 (pH-sensitive chloride channel 1): involved in, IDA PMID:15713676; IBA; IEA
- pHCl-2 (pH-sensitive chloride channel 2): involved in, IDA PMID:27358471; IBA
- subdued (subdued): involved in, IDA PMID:24192034; IDA PMID:25505177

Genes annotated directly: involved in, IBA (15):
- CG6927 (uncharacterized protein)
- SecCl (Secretory chloride channel)
- CG5002 (uncharacterized protein)
- Best4 (Bestrophin 4)
- CG5404 (uncharacterized protein)
- Lcch3 (Ligand-gated chloride channel homolog 3)
- CG7912 (uncharacterized protein)
- Best3 (Bestrophin 3)
- Grd (Glycine receptor)
- CG6125 (uncharacterized protein)
- CG9702 (uncharacterized protein)
- Prestin (prestin)
- CG6928 (uncharacterized protein)
- Esp (Epidermal stripes and patches)
- CG9717 (uncharacterized protein)

Genes annotated directly: involved in, IBA; IEA (7):
Best1 Best2 CG8916 GluClalpha HisCl1 ort Rdl

Genes annotated directly: involved in, IEA (13):
- Ae2 (Anion exchanger 2)
- CG10353 (uncharacterized protein)
- CG10413 (uncharacterized protein)
- CG12773 (uncharacterized protein)
- CG6938 (uncharacterized protein)
- Clic (Chloride intracellular channel)
- DAT (Dopamine transporter)
- kcc (kazachoc)
- Ncc69 (sodium chloride cotransporter 69)
- Nha1 (Na[+]/H[+] hydrogen antiporter 1)
- NKCC (sodium potassium chloride cotransporter)
- tty (tweety)
- wwk (white walker)
